biotin biosynthetic process
Arabidopsis thaliana, Gene Ontology annotations

The chemical reactions and pathways resulting in the formation of biotin, cis-tetrahydro-2-oxothieno(3,4-d)imidazoline-4-valeric acid.

Identifier: GO:0009102
Synonyms: biotin anabolism; biotin biosynthesis; biotin formation; biotin synthesis; vitamin B7 biosynthesis; vitamin B7 biosynthetic process
Parent terms: is a biotin metabolic process; is a water-soluble vitamin biosynthetic process; is a sulfur compound biosynthetic process; is a monocarboxylic acid biosynthetic process
Aspect: biological process
Evidence codes: IBA biological aspect of ancestor; IDA direct assay; IEA electronic annotation; IMP mutant phenotype; TAS traceable author statement

Genes annotated directly (4):
- BIO1 (adenosylmethionine-8-amino-7-oxononanoate transaminase): acts upstream of or within, IDA PMID:22547782 | involved in, IMP PMID:12644697; IMP PMID:16667573; IMP PMID:23031218; IEA; 1 more
- BIO2 (Radical SAM superfamily protein): acts upstream of or within, TAS PMID:8680961; TAS PMID:8819873 | involved in, IEA; IBA
- BIOF (biotin F): acts upstream of or within, IDA PMID:16299174 | involved in, IMP PMID:22126457; IBA; IEA
- POP2 (Pyridoxal phosphate (PLP)-dependent transferases superfamily protein): involved in, IBA
